# pyrimidine nucleobase biosynthetic process

Organism: Bos taurus
Source: Gene Ontology annotations
Aspect: biological process
Evidence codes: IBA biological aspect of ancestor

The chemical reactions and pathways resulting in the formation of pyrimidine nucleobases, 1,3-diazine, organic nitrogenous bases.

Genes annotated directly (2):
- CTPS2 (CTP synthase 2): involved in, IBA
- UMPS (uridine monophosphate synthetase): involved in, IBA

Further genes annotated to more specific terms (5):
CMPK1 MTOR CAD CPS1 DHODH

Identifier: GO:0019856
Synonyms: pyrimidine base anabolism; pyrimidine base biosynthesis; pyrimidine base biosynthetic process; pyrimidine base formation; pyrimidine base synthesis
Parent terms: is a pyrimidine nucleobase metabolic process; is a nucleobase biosynthetic process; is a pyrimidine-containing compound biosynthetic process
Child terms with annotated genes: 'de novo' pyrimidine nucleobase biosynthetic process (6)
